Gene set: p75NTR signals via NF-kB
Species: Homo sapiens
Database: Harmonizome dataset Reactome Pathways 2024
Link: https://reactome.org/PathwayBrowser/#/R-HSA-193639
Set type: pathway
Association: protein-pathway associations from curated pathways
Measurement: association by literature curation

Genes (16):
NFKBIA, IKBKB, PRKCI, IRAK1, MYD88, SQSTM1, RELA, NGFR, NGF, NFKB1, UBB, UBA52, RIPK2, TRAF6, RPS27A, UBC
